# HIST1H3PS1

Organism: Homo sapiens
Source: miEAA, NPInter mature

microRNAs (2):
hsa-miR-423-5p, hsa-miR-9-5p
